microRNA set: regulation of cardiac muscle contraction (GO:0055117)
Species: Mus musculus
Database: miEAA, GO Annotations indirect mature

microRNAs (44):
mmu-miR-16-1-3p, mmu-miR-669c-3p, mmu-miR-17-5p, mmu-miR-34b-5p, mmu-miR-125b-1-3p, mmu-miR-877-3p, mmu-miR-9-5p, mmu-miR-544-5p, mmu-miR-340-5p, mmu-miR-882, mmu-miR-324-3p, mmu-miR-466q, mmu-miR-122-5p, mmu-miR-7212-3p, mmu-miR-21a-5p, mmu-miR-26a-5p, mmu-miR-503-3p, mmu-miR-466k, mmu-miR-425-5p, mmu-miR-466l-5p, mmu-miR-3470a, mmu-miR-144-3p, mmu-miR-3065-5p, mmu-miR-15a-5p, mmu-miR-466i-5p,
mmu-miR-149-5p, mmu-miR-7073-3p, mmu-miR-3473a, mmu-miR-466d-5p, mmu-miR-466f-3p, mmu-miR-883b-5p, mmu-miR-344d-3p, mmu-miR-1a-3p, mmu-miR-6365, mmu-miR-5135, mmu-miR-541-5p, mmu-miR-344e-3p, mmu-miR-410-3p, mmu-miR-185-5p, mmu-miR-467f, mmu-miR-8118, mmu-miR-1943-5p, mmu-miR-672-3p, mmu-miR-223-3p
